GO term: G protein-coupled olfactory receptor activity
Species: Caenorhabditis elegans
Database: Gene Ontology annotations
Description: Combining with an odorant and transmitting the signal across the membrane by activating an associated G-protein; promotes the exchange of GDP for GTP on the alpha subunit of a heterotrimeric G-protein complex.
Identifier: GO:0038022
Synonyms: G-protein coupled odorant receptor activity; G-protein coupled olfactory receptor activity; olfactory receptor activity, G-protein coupled
Parent terms: is a G protein-coupled receptor activity; is a olfactory receptor activity
Aspect: molecular function
Evidence codes: IBA biological aspect of ancestor; IC inferred by curator; IDA direct assay; ISS sequence or structural similarity

Genes annotated directly (4):
- str-2 (Serpentine receptor class r-10): enables, IBA; ISS PMID:10571181
- str-3 (Serpentine receptor class r-10): enables, IBA; ISS PMID:9590179
- odr-10 (Serpentine receptor class r-10): enables, IDA PMID:9342380; IBA
- srx-97 (7TM GPCR serpentine receptor class x (Srx) domain-containing protein): enables, IC (has input benzaldehyde) PMID:33397797

Genes annotated directly: enables, IBA (156):
str-214, str-124, str-151, str-77, C03H5.7, str-85, str-182, C03H5.9, str-263, str-200, str-174, str-243, str-204, str-162, str-103, str-258, str-187, str-232, str-181, str-245, str-86, str-230, str-108, str-130, str-172,
str-89, str-248, str-220, str-119, str-206, str-168, str-118, str-246, str-114, str-208, str-90, Y9C9A.5, F59A1.15, str-177, str-144, W08G11.5, Y37H2C.4, str-244, str-141, str-87, str-111, str-253, str-198, str-247, K05D4.9,
str-149, str-143, str-260, str-102, str-221, str-175, str-131, str-225, C55A1.1, str-190, str-81, str-173, str-199, str-185, str-236, str-164, Y19D10A.2, str-166, str-82, str-153, str-88, str-160, str-180, str-92, str-125,
str-99, str-264, str-113, str-178, str-134, str-158, str-116, str-121, str-211, str-161, str-112, str-159, str-229, str-254, str-233, str-150, str-83, str-252, str-129, Y45G12C.10, str-136, str-165, Y45G12C.6, str-84, Y6E2A.1,
str-256, str-156, str-205, str-79, str-267, str-255, str-240, str-123, str-193, str-145, str-169, str-257, str-262, str-115, str-170, str-139, str-106, str-227, str-171, str-96, str-94, str-207, str-97, str-226, str-163,
str-135, str-261, str-231, str-138, str-249, str-140, R10E8.5, str-101, str-148, str-188, str-155, K10C9.4, T06C12.11, str-93, str-238, str-109, Y19D10A.1, str-146, str-78, str-196, str-228, str-120, str-222, str-217, str-1,
str-250, str-268, C06B3.1, str-154, F10A3.12, str-209
